ERAS (Homo sapiens): relations recorded in curated interaction databases

ERAS interacts with MYO15B (BioGRID) [PMID 32296183]; PIK3CD (HPRD) [PMID 12774123]; PIK3CG (BioGRID) [PMID 12774123]; PIK3R1 (HPRD) [PMID 12774123]; RAF1 (BioGRID) [PMID 12774123]; TLX3 (IntAct/BioGRID) [PMID 32296183].